Organism: Homo sapiens
Source: ChEA3 tissue library, colon
Content: genes co-expressed with the factor in samples of this tissue

Co-expressed genes (300):
BRWD1, DMTF1, WDR27, NKTR, CCDC14, USP34, RCOR3, ANKRD36B, ZFC3H1, ALMS1, UBN2, PAWR, LRRTM2, VPS13A, TAS2R31, TAS2R43, ARID2, NR2C2, ZMYM2, TMEM161B, PHF3, ANKRD36C, DST, RBM26, RUFY3,
PNISR, ANKRD36, GPR22, PPP1R9A, RP11-174F8.1, MON2, CEP290, ANKRD26, RP11-673D15.8, USP24, AC003989.4, RP11-767L7.1, MYSM1, SREK1, LRBA, AC069063.2, PTBP2, AC092881.1, RP11-22B10.3, ZNF514, ZNF195, TAS2R18P, B3GALT2, PHF20L1, TAS2R20,
REV1, SPICE1, SENP6, TIA1, N4BP2L2, BDP1, ZNF207, ZNF782, RP11-162G10.1, CTD-2566J3.2, AC159540.14, BLTP1, ATRX, CFAP44, TAS2R30, TAS2R14, SMG1P3, AC005042.2, STXBP5L, SMG1, C1GALT1P1, NF1, ZNF33B, PCM1, RP11-1264N5.1,
ZNF33A, KCTD4, PHIP, NHLRC2, TAS2R46, ZZZ3, TTN, MYO9A, HSPD1P11, AP004290.1, NUTM2G, ZBTB8OSP1, CPSF6, AP004289.2, ZFYVE16, SMG1P1, TAS2R50, ESYT3, PIGFP2, RP11-420K10.1, RP11-5N19.3, CHD6, ASH1L, ZBTB20, CEP295,
DNAH14, FCF1P7, MKLN1, PTAR1, ZKSCAN8, CPLANE1, ZNF780B, ZNF776, ATP1B1P1, RALGAPA1, INSYN2A, NECTIN3, DGKH, BIRC6, VWA8, ZDHHC21, CCDC66, RP11-213G2.3, SCAF8, ZNF711, ATR, UHRF2, AP000769.1, AC002075.3, CENPC,
MAGI1, SYNE2, BPTF, CRYZP1, WDFY3, TBL1XR1, FNBP4, AC002543.2, TAS2R3, SHPRH, TAS2R63P, TUT4, ZNF594, TP53BP1, RP11-506H20.2, ZNF407, BAZ2B, MTND4P32, CHD9, RIF1, AP000866.1, RP11-384B12.3, PAXBP1, NSD3, CNOT2,
RP11-437B10.1, MBTD1, RP11-289A15.1, OR7A19P, RANBP17, UBR5, MGA, SLC25A36, TATDN1P1, NAPB, FAT1, NFAT5, ILF2P1, ZNF587B, ARID1B, EHBP1, ZNF460, CEP68, INVS, SCAND3P1, RBM12B, SLK, EPM2AIP1, NBPF9, HECTD4,
DICER1, SCAF11, PTPN4, DMXL1, YTHDC2, OMG, ADGRV1, PRELID1P3, ANAPC4, GS1-165B14.2, VPS13C, RP11-320P11.1, MRE11, CLDN20, AC013410.1, RSF1, BRCA2, SPG11, ZNF117, SNX13, ZNF644, MTCO2P19, CCT6A3P, POLHP1, ZNF678,
BRAF, RAB11FIP1P1, DIAPH2, RP11-343C2.10, RP11-631M6.3, TRPM7, MTMR7, CHD2, RPL17P17, SLC25A14P1, KRT8P4, RP11-93M12.1, MSANTD2, OR13K1P, TTC21B, JMJD1C, TMEM14EP, VPS13B, CREBZF, ZNG1A, BRWD3, OR4F3, RP11-18B3.2, USP25, RBM39,
COL10A1, AHI1, ZNF292, THADA, KMT2C, OR13H1, LRRC37A4P, ATM, KDM5A, RP11-210K20.6, BTAF1, USP47, MARK3P1, KCNMB2, ETAA1, SRSF10, AC005477.1, CEP83, MARCHF7, SUPT20H, GPR135, AC096921.2, RP4-814D15.1, KRIT1, PURA,
TRIO, RP11-25J3.2, ATF7IP, CTD-2540L5.9, RP11-451F14.1, TAS2R19, HELZ, OR51Q1, ARFGEF1, OGT, OR52D1, LCORL, WDR33, BRD10, PBRM1, GRIN2B, SMG1P5, ZNF112, GEN1, ANKRD17, OR51I2, OR51M1, ABCC2, OR51K1P, OR51I1,
BTF3L4P4, DOCK1, MYCBP2, CYP19A1, RP11-1023L17.1, SETD5, EXOC4, SRMP2, VPS26BP1, GLIPR1L1, PATJ, PCDHB19P, CHRNG, AC009310.1, RP11-797J4.1, PIK3C2A, MDN1, ZNF33BP1, FSBP, RP11-777B9.1, OR51A10P, ATAD2B, PDS5B, TACR3, PSMD10P1

Transcription factor: ZNF84 (zinc finger protein 84)
